Organism: Caenorhabditis elegans
Source: WormEnrichr library GO Biological Process 2018
Set type: genes annotated to a Gene Ontology biological process

Genes (10):
glr-4, glr-5, glr-3, glr-1, vglu-2, vglu-3, unc-13, eat-4, glr-6, glr-8

Set: synaptic transmission, glutamatergic (GO:0035249)
